# GO0050690 regulation of defense response to virus by virus

Organism: Homo sapiens
Source: miEAA, miRWalk GO mature

microRNAs (58):
- hsa-miR-30b-5p
- hsa-miR-652-3p
- hsa-miR-346
- hsa-miR-34a-5p
- hsa-miR-224-5p
- hsa-miR-148b-3p
- hsa-miR-16-5p
- hsa-miR-181a-5p
- hsa-miR-183-5p
- hsa-miR-615-3p
- hsa-miR-106b-5p
- hsa-miR-9-5p
- hsa-miR-93-3p
- hsa-miR-320b
- hsa-miR-204-5p
- hsa-miR-335-5p
- hsa-miR-331-3p
- hsa-miR-145-5p
- hsa-miR-92a-3p
- hsa-miR-92b-3p
- hsa-miR-192-5p
- hsa-miR-484
- hsa-miR-324-5p
- hsa-miR-500a-3p
- hsa-miR-30a-5p
- hsa-miR-19b-3p
- hsa-miR-99a-5p
- hsa-miR-142-3p
- hsa-miR-222-3p
- hsa-miR-155-5p
- hsa-miR-93-5p
- hsa-miR-1-3p
- hsa-miR-15b-5p
- hsa-miR-1229-3p
- hsa-miR-193b-3p
- hsa-miR-18a-3p
- hsa-miR-455-3p
- hsa-miR-1226-3p
- hsa-miR-221-3p
- hsa-miR-324-3p
- hsa-miR-128-3p
- hsa-miR-215-5p
- hsa-miR-30c-5p
- hsa-miR-7-5p
- hsa-miR-320a-3p
- hsa-miR-101-3p
- hsa-miR-744-5p
- hsa-miR-103a-3p
- hsa-miR-122-5p
- hsa-miR-769-3p
- hsa-miR-194-5p
- hsa-miR-423-3p
- hsa-miR-532-3p
- hsa-miR-296-3p
- hsa-miR-124-3p
- hsa-miR-186-5p
- hsa-miR-26b-5p
- hsa-miR-877-3p
